# PJA1

Organism: Homo sapiens
Source: Enrichr library BioPlex 2017
Set type: proteins that physically interact with the named protein or belong to its complex
Resource: http://bioplex.hms.harvard.edu/

Genes (13):
- DOCK5 (dedicator of cytokinesis 5)
- SMC5 (structural maintenance of chromosomes 5)
- CHRAC1 (chromatin accessibility complex subunit 1)
- MAGED4B (MAGE family member D4B)
- FAF2 (Fas associated factor family member 2)
- SMC6 (structural maintenance of chromosomes 6)
- NSMCE4A (NSE4A component of SMC5/6 complex)
- IQCN (IQ motif containing N)
- USP7 (ubiquitin specific peptidase 7)
- LRRC27 (leucine rich repeat containing 27)
- HNRNPLL (heterogeneous nuclear ribonucleoprotein L like)
- AP2M1 (adaptor related protein complex 2 subunit mu 1)
- NSMCE3 (NSE3 component of SMC5/6 complex)
